Organism: Homo sapiens
Source: miEAA, miRWalk GO mature

microRNAs (29):
hsa-miR-30c-5p, hsa-miR-140-5p, hsa-miR-92a-3p, hsa-miR-449b-5p, hsa-miR-324-5p, hsa-miR-29b-3p, hsa-miR-326, hsa-miR-34c-5p, hsa-miR-26b-5p, hsa-miR-615-3p, hsa-miR-671-5p, hsa-miR-34b-3p, hsa-miR-24-3p, hsa-miR-1-3p, hsa-let-7a-5p, hsa-miR-449a, hsa-miR-30a-5p, hsa-miR-144-3p, hsa-miR-23b-3p, hsa-miR-365a-3p, hsa-miR-22-3p, hsa-miR-181a-5p, hsa-miR-10b-5p, hsa-miR-186-5p, hsa-miR-129-5p,
hsa-miR-26a-5p, hsa-miR-27b-3p, hsa-miR-335-5p, hsa-miR-34a-5p

microRNA set: GO0010832 negative regulation of myotube differentiation
